GO term: glutathione synthase activity
Species: Mus musculus
Database: Gene Ontology annotations
Description: Catalysis of the reaction: L-gamma-glutamyl-L-cysteine + ATP + glycine = ADP + glutathione + 2 H+ + phosphate.
Identifier: GO:0004363
Parent terms: is a acid-amino acid ligase activity; is a non-ribosomal peptide synthetase activity
Aspect: molecular function
Evidence codes: IBA biological aspect of ancestor; IDA direct assay; IEA electronic annotation; ISO sequence orthology; ISS sequence or structural similarity

Genes annotated directly (1):
- Gss (glutathione synthetase): enables, IDA (occurs in heart) PMID:8660701; IDA (occurs in lung) PMID:8660701; IDA (occurs in liver) PMID:8660701; IDA (occurs in brain) PMID:8660701; 7 more
